error-free translesion synthesis
Xenopus tropicalis, Gene Ontology annotations

The conversion of DNA-damage induced single-stranded gaps into large molecular weight DNA after replication by using a specialized DNA polymerase or replication complex to insert a defined nucleotide across the lesion. This process does not remove the replication-blocking lesions but does not causes an increase in the endogenous mutation level. For S. cerevisiae, RAD30 encodes DNA polymerase eta, which incorporates two adenines. When incorporated across a thymine-thymine dimer, it does not increase the endogenous mutation level.

Identifier: GO:0070987
Parent terms: is a translesion synthesis
Aspect: biological process
Evidence codes: IBA biological aspect of ancestor

Genes annotated directly (2):
- poldip2 (polymerase (DNA-directed), delta interacting protein 2): involved in, IBA
- rev1 (REV1, DNA directed polymerase): involved in, IBA
